Elevated expression in hypothalamus (brain region)
Homo sapiens, Human Protein Atlas

Genes (110):
- BRS3 (bombesin receptor subtype 3): (region enhanced, 1.6 nTPM)
- NPY (neuropeptide Y): (region enriched, 885.4 nTPM)
- MYL2 (myosin light chain 2): (region enriched, 12.4 nTPM)
- GABRQ (gamma-aminobutyric acid type A receptor subunit theta): (region enhanced, 154.3 nTPM)
- DGKK (diacylglycerol kinase kappa): (region enhanced, 25.0 nTPM)
- NR0B1 (nuclear receptor subfamily 0 group B member 1): (region enriched, 10.7 nTPM)
- CFC1 (cryptic, EGF-CFC family member 1): (region enhanced, 55.3 nTPM)
- KCNK18 (potassium two pore domain channel subfamily K member 18): (group enriched, 1.6 nTPM)
- DLX1 (distal-less homeobox 1): (region enhanced, 43.7 nTPM)
- IGLV7-46 (immunoglobulin lambda variable 7-46): (region enhanced, 3.1 nTPM)
- BSX (brain specific homeobox): (region enriched, 24.3 nTPM)
- PMCH (pro-melanin concentrating hormone): (region enhanced, 202.9 nTPM)
- SOX14 (SRY-box transcription factor 14): (region enhanced, 25.2 nTPM)
- OXT (oxytocin/neurophysin I prepropeptide): (region enriched, 2524.3 nTPM)
- SCGB3A1 (secretoglobin family 3A member 1): (group enriched, 11.7 nTPM)
- GABRE (gamma-aminobutyric acid type A receptor subunit epsilon): (group enriched, 103.9 nTPM)
- DLK1 (delta like non-canonical Notch ligand 1): (region enhanced, 353.7 nTPM)
- KRT18 (keratin 18): (group enriched, 28.1 nTPM)
- GHSR (growth hormone secretagogue receptor): (region enriched, 32.7 nTPM)
- SST (somatostatin): (region enhanced, 999.9 nTPM)
- LBHD2 (LBH domain containing 2): (region enhanced, 22.3 nTPM)
- SSTR5 (somatostatin receptor 5): (region enhanced, 2.6 nTPM)
- PNMA5 (PNMA family member 5): (region enhanced, 48.0 nTPM)
- FNDC9 (fibronectin type III domain containing 9): (region enhanced, 83.7 nTPM)
- DIRAS3 (DIRAS family GTPase 3): (region enhanced, 303.0 nTPM)
- GZMB (granzyme B): (region enriched, 14.2 nTPM)
- AMHR2 (anti-Mullerian hormone receptor type 2): (region enhanced, 1.0 nTPM)
- PITX2 (paired like homeodomain 2): (group enriched, 29.9 nTPM)
- OTP (orthopedia homeobox): (region enhanced, 61.8 nTPM)
- PRG4 (proteoglycan 4): (region enriched, 66.4 nTPM)
- SLC35D3 (solute carrier family 35 member D3): (group enriched, 12.5 nTPM)
- PPP1R17 (protein phosphatase 1 regulatory subunit 17): (group enriched, 18.3 nTPM)
- DEFB1 (defensin beta 1): (group enriched, 1.8 nTPM)
- CCKAR (cholecystokinin A receptor): (group enriched, 11.0 nTPM)
- UCN3 (urocortin 3): (group enriched, 1.7 nTPM)
- TMEM215 (transmembrane protein 215): (region enhanced, 13.8 nTPM)
- NKX2-1 (NK2 homeobox 1): (group enriched, 38.8 nTPM)
- MEPE (matrix extracellular phosphoglycoprotein): (group enriched, 17.1 nTPM)
- CLC (Charcot-Leyden crystal galectin): (region enriched, 1.7 nTPM)
- SIX6 (SIX homeobox 6): (region enriched, 8.3 nTPM)
- GSC (goosecoid homeobox): (region enhanced, 3.0 nTPM)
- NR5A1 (nuclear receptor subfamily 5 group A member 1): (region enriched, 37.9 nTPM)
- RGS16 (regulator of G protein signaling 16): (group enriched, 94.6 nTPM)
- ADGRF4 (adhesion G protein-coupled receptor F4): (region enriched, 4.1 nTPM)
- CSN1S1 (casein alpha s1): (region enhanced, 1.3 nTPM)
- ANKRD34B (ankyrin repeat domain 34B): (group enriched, 82.8 nTPM)
- C14orf39 (chromosome 14 open reading frame 39): (group enriched, 6.2 nTPM)
- GAL (galanin and GMAP prepropeptide): (region enriched, 1423.8 nTPM)
- AVP (arginine vasopressin): (region enriched, 15977.0 nTPM)
- MEDAG (mesenteric estrogen dependent adipogenesis): (group enriched, 3.4 nTPM)
- ADAM29 (ADAM metallopeptidase domain 29): (region enriched, 1.5 nTPM)
- SLC18A2 (solute carrier family 18 member A2): (group enriched, 47.5 nTPM)
- GPR50 (G protein-coupled receptor 50): (region enhanced, 7.2 nTPM)
- DHRS2 (dehydrogenase/reductase 2): (group enriched, 2.0 nTPM)
- IL13RA2 (interleukin 13 receptor subunit alpha 2): (region enhanced, 24.0 nTPM)
- TRH (thyrotropin releasing hormone): (group enriched, 139.3 nTPM)
- FEZF1 (FEZ family zinc finger 1): (region enriched, 270.1 nTPM)
- VGF (VGF nerve growth factor inducible): (region enriched, 2693.3 nTPM)
- IGSF1 (immunoglobulin superfamily member 1): (region enhanced, 153.8 nTPM)
- DMRTC1 (DMRT like family C1): (region enhanced, 16.3 nTPM)
- RXFP1 (relaxin family peptide receptor 1): (group enriched, 5.2 nTPM)
- NPVF (neuropeptide VF precursor): (region enriched, 7.3 nTPM)
- DLX2 (distal-less homeobox 2): (region enhanced, 8.2 nTPM)
- SIM1 (SIM bHLH transcription factor 1): (group enriched, 9.2 nTPM)
- ISL1 (ISL LIM homeobox 1): (region enriched, 24.2 nTPM)
- VIP (vasoactive intestinal peptide): (group enriched, 51.9 nTPM)
- SOX3 (SRY-box transcription factor 3): (region enriched, 9.5 nTPM)
- PRDM12 (PR/SET domain 12): (group enriched, 4.4 nTPM)
- HDC (histidine decarboxylase): (region enriched, 227.7 nTPM)
- LHX8 (LIM homeobox 8): (group enriched, 11.8 nTPM)
- KISS1 (KiSS-1 metastasis suppressor): (region enriched, 19.3 nTPM)
- GPR101 (G protein-coupled receptor 101): (group enriched, 30.7 nTPM)
- NOMO1 (NODAL modulator 1): (region enriched, 14.0 nTPM)
- SHISAL2B (shisa like 2B): (region enhanced, 6.5 nTPM)
- RADX (RPA1 related single stranded DNA binding protein, X-linked): (region enriched, 54.2 nTPM)
- ECEL1 (endothelin converting enzyme like 1): (region enhanced, 235.2 nTPM)
- PDE6H (phosphodiesterase 6H): (region enhanced, 4.5 nTPM)
- PRDM13 (PR/SET domain 13): (group enriched, 1.2 nTPM)
- IRS4 (insulin receptor substrate 4): (region enhanced, 31.9 nTPM)
- CITED1 (Cbp/p300 interacting transactivator with ED-rich tail 1): (region enhanced, 117.0 nTPM)
- IL17RE (interleukin 17 receptor E): (group enriched, 1.3 nTPM)
- SCGN (secretagogin, EF-hand calcium binding protein): (group enriched, 92.9 nTPM)
- PCSK1 (proprotein convertase subtilisin/kexin type 1): (region enhanced, 173.7 nTPM)
- C8orf90 (chromosome 8 open reading frame 90): (region enhanced, 9.8 nTPM)
- MAGEL2 (MAGE family member L2): (region enriched, 54.7 nTPM)
- AGPAT1 (1-acylglycerol-3-phosphate O-acyltransferase 1): (region enhanced, 65.3 nTPM)
- PGR (progesterone receptor): (region enriched, 19.4 nTPM)
- ARHGAP36 (Rho GTPase activating protein 36): (region enhanced, 284.2 nTPM)
- RBP4 (retinol binding protein 4): (region enriched, 204.5 nTPM)
- HCRT (hypocretin neuropeptide precursor): (region enriched, 901.9 nTPM)
- VAX1 (ventral anterior homeobox 1): (region enhanced, 18.0 nTPM)
- GHRH (growth hormone releasing hormone): (region enriched, 428.5 nTPM)
- XCL1 (X-C motif chemokine ligand 1): (region enhanced, 1.2 nTPM)
- GPR6 (G protein-coupled receptor 6): (group enriched, 14.8 nTPM)
- AGRP (agouti related neuropeptide): (region enriched, 255.7 nTPM)
- POMC (proopiomelanocortin): (region enriched, 68.4 nTPM)
- C22orf42 (chromosome 22 open reading frame 42): (region enhanced, 23.5 nTPM)
- SHISAL2A (shisa like 2A): (region enriched, 18.1 nTPM)
- NKX2-4 (NK2 homeobox 4): (region enriched, 8.8 nTPM)
- ETV3L (ETS variant transcription factor 3 like): (group enriched, 3.5 nTPM)
- NTS (neurotensin): (group enriched, 44.0 nTPM)
- NEUROG1 (neurogenin 1): (group enriched, 1.4 nTPM)
- FOXB2 (forkhead box B2): (region enriched, 13.4 nTPM)
- ZCCHC12 (zinc finger CCHC-type containing 12): (region enriched, 631.4 nTPM)
- POTEJ (POTE ankyrin domain family member J): (region enhanced, 1.0 nTPM)
- SOX1 (SRY-box transcription factor 1): (region enhanced, 32.0 nTPM)
- GSX1 (GS homeobox 1): (region enriched, 15.6 nTPM)
- TRBV7-2 (T cell receptor beta variable 7-2): (region enriched, 2.2 nTPM)
- MC3R (melanocortin 3 receptor): (region enriched, 31.3 nTPM)
- NEUROD4 (neuronal differentiation 4): (group enriched, 1.3 nTPM)
